Organism: Homo sapiens
Source: Harmonizome dataset GO Biological Process Annotations 2015
Set type: biological process

Genes (205):
ABL1, ADAM15, ADAM8, ADD1, AKIP1, AMELX, ANTXR1, ARHGEF2, ARHGEF26, ARL13B, AXL, BASP1, BCL11B, BCL6, BIN3, BMP2, BMP4, BMP7, C1GALT1C1, CABP4, CADM1, CDH1, CERT1, CGN, CITED1,
CLDN3, CLIC4, CLU, CNMD, COL18A1, CRYGB, CSNK1A1L, CTNNB1, CUL3, CUL7, DAB2, DACT2, DKK1, DMRT1, ECT2, EFNA1, EOMES, EPB41L5, EPB42, EPHA1, EPHA2, EPHB3, ESRRB, FER, FERMT2,
FERMT3, FGF8, FGFR2, FGFRL1, FLNA, FN1, FOXF2, FZD4, FZD7, GATA3, GDNF, GP1BA, GREM1, GRHL2, GRK1, GSK3B, HAS2, HEG1, HES1, HEY1, HEY2, HEYL, HGF, HIF1A, HMGA2,
HNRNPAB, HOXA13, HRH2, ID1, IDUA, IFT88, IHH, IL7R, ILK, ITGA4, ITGA8, ITGAV, ITGB1, ITGB3, ITGB7, KIF14, KLF2, KLHL10, LAMA5, LAMB1, LAMC1, LAMC3, LEF1, LIMS1, LIPA,
LOXL2, LOXL3, LRP6, LST1, MAEL, MAP3K1, MAPK14, MATN1, MED1, MEF2C, MERTK, MET, MICALL2, MSX1, MSX2, NFATC1, NODAL, NOG, NOTCH1, NOTCH4, NOX4, NRG1, OLFM1, P2RX7, PARVA,
PAX2, PAX8, PDPN, PEAK1, PLOD3, POPDC1, PRDM14, PROX1, PSMB10, PTPRO, PXN, RAB1A, RAB25, RAC1, RADIL, RB1, RBPJ, RELN, RFLNB, RILPL1, RILPL2, RNASE10, RP2, RTN4, S100A4,
SALL1, SART3, SCFD1, SHROOM1, SHROOM2, SHROOM3, SHROOM4, SIDT2, SIX2, SLC1A3, SLITRK6, SMAD4, SMARCA4, SMO, SNAI1, SNAI2, SOX17, SOX6, SOX9, SPR, SRC, SRCIN1, SRGAP2, SS18, SSH1,
STC1, STK4, STRADB, TBC1D20, TBCC, TBCCD1, TCF15, TEK, TFCP2L1, TGFB1, TGFB2, TGFBR1, TGFBR3, THOC5, TNMD, TRIM28, TYRO3, UPK3A, VAMP3, VDR, VHL, VSIG1, WDPCP, WNT16, WNT2,
WNT3, WNT4, WNT5A, WT1, YAP1

Gene list: cell morphogenesis
The developmental process in which the size or shape of a cell is generated and organized. (Gene Ontology, GO_0000902)
Link: http://amigo.geneontology.org/amigo/term/GO:0000902
